microRNA set: Zbtb18
Species: Mus musculus
Database: miEAA, NPInter mature

microRNAs (5):
mmu-miR-193a-3p, mmu-miR-219a-5p, mmu-miR-223-3p, mmu-miR-338-3p, mmu-miR-706
